Psilocybe cyanescens: curated Gene Ontology annotations
Source: UniProt-GOA
Evidence codes: EXP inferred from experiment; IDA direct assay; ISS sequence or structural similarity

4-hydroxytryptamine 4-phosphate methyltransferase activity (molecular function, GO:0140381)
- psiM (Psilocybin synthase): enables, ISS

4-hydroxytryptamine kinase activity (molecular function, GO:0140383)
- psiK (4-hydroxytryptamine kinase): enables, ISS

L-tryptophan decarboxylase activity (molecular function, GO:0036469)
- psiD (L-tryptophan decarboxylase): enables, EXP PMID:30283667

tryptamine 4-monooxygenase activity (molecular function, GO:0140382)
- psiH (Tryptamine 4-monooxygenase): enables, ISS

psilocybin biosynthetic process (biological process, GO:0140380)
- psiK: involved in, ISS PMID:28763571
- psiD: involved in, IDA PMID:30283667
- psiM: involved in, ISS PMID:28763571
- psiH: involved in, ISS PMID:28763571
